Organism: Homo sapiens
Source: Enrichr library Rummagene signatures
Set type: gene sets mined from supplementary tables of open-access papers
Resource: https://rummagene.com/

Labelled up (548):
GREB1L, PRDM16, USP41P, CDK20, DLK1, STAC3, SUN1, TPPP3, SEMA6C, LDB3, SLC25A36, TMEM67, ZBTB46, HMGN1, MEX3D, CELSR3, KIF16B, NTN5, STON2, LTBP4, MPP3, COL1A2, INTU, BTBD19, PEG3,
LILRA3, CD19, TNFAIP3, THBS4, ZNF112, INHA, ZNF585B, CPXM1, PEAR1, NHS, PROB1, IQCK, FSD2, GRAMD1B, TZMP1, ZNRF3, ZKSCAN7, ARHGAP28, WIPF3, ZNF541, ENTPD6, TCF23, AREG, AFAP1L1, PDE4C,
LSMEM2, KCNMB2, DMWD, BATF3, RBM18, WTIP, ADAMTSL3, SIGLEC11, BRF1, TTLL1, SRPK3, CCDC28A, TSNAXIP1, IGDCC3, IGF2, NTAQ1, GPSM1, EGR2, LZTS2, OSBPL9, ASPN, ARVCF, SPTB, DCAF4L2, NOXRED1,
IFT57, EOLA1, EAF2, MAP3K15, CCDC40, POC1B-GALNT4, RHOJ, CHRNA10, AGL, JPH2, DVL3, DENND5B, GLB1L2, MYOM1, THSD1, FLT4, PCDHB2, HLA-DQA1, HSPB3, CSDC2, CYP4B1, SULT1C4, SETBP1, ATP8B4, ITM2A,
SPHKAP, TUBE1, ZNF449, HLA-DQB1, MYL1, CD69, IQCN, CA14, PEG10, PRRG3, MCF2, CRLS1, GPR135, NINL, DPY19L2P1, OLFML2A, TRH, SKIDA1, QRICH2, SLC17A9, CYP19A1, BCHE, CAPS2, KLC4, MDGA1,
P2RX6, BIN1, SNTB1, SPRED1, ZNF420, HMCN2, CCDC74B, NEK3, SGCA, ADO, CD86, KLF4, FBXO10, ATF7, ANKS1A, ZNF667, REM1, DKK2, IRAG2, TRPC6, LCA5L, COL3A1, ADAMTS17, HOXD3, SMN2,
ROBO4, CYP17A1, PPIL6, SCARB1, POU6F1, CA9, SRL, PI15, SIMC1, AP3S1, NEIL1, ANKDD1A, GARRE1, TMEM100, FUT4, ACTN2, TRIM24, ATP2A1, EBF3, MX2, PCDHB7, ITGB1BP2, SLC25A34, ALPK3, GFRA1,
LUM, TMEM182, MYOZ3, AKAP7, IGSF9B, SEMA3D, USP51, HLA-DRB5, LILRA1, ARMCX4, ZNF454, MAP1LC3B2, HLA-DOB, CYP11A1, PYROXD2, ZNF106, AHI1, TARBP1, APOL2, SLC16A8, ANKRD50, DCAF12L2, ZNF471, CUEDC1, PTGFR,
MAP1LC3B, CCN4, RXRG, GATA5, PLAGL1, ZNF251, TBKBP1, SLC9A5, USP13, PRSS35, IFITM1, MYL12A, LILRA2, MYOZ1, MIB2, PKNOX2, CCDC74A, CDH5, CD79B, DIP2C, PIERCE1, PWWP3B, IFT38, IFTAP, FDPS,
FAM184A, SNX14, ENO3, IFITM3, PBX4, JHY, RPS3A, SLC15A2, SMTNL2, OTUD1, TSHZ2, LY6G5C, CD83, IFITM10, IGDCC4, CAND2, TNNC2, ANKRD29, LPAR4, RALGPS1, CCDC69, PCDHB12, TBC1D19, APOL1, MATCAP1,
NR5A1, USP40, DCAF4, NOL3, SMN1, EMILIN3, KIAA0408, DNALI1, KRABD3, TENM4, COL5A1, SALL2, ZSCAN18, GPX7, CILP, STAR, TXLNB, METTL15P1, OBSCN, CBLN3, TBC1D4, SCN7A, RPS27, HUNK, MECOM,
MYBPC1, LILRA6, FNDC1, LHX9, MYH3, PRPF40B, EGFL8, GEMIN8, ALKAL2, ZDHHC15, COL11A2, MOCS1, PDLIM3, ASIC3, SPATA25, GSTM5, L3MBTL1, SIX5, UNC5CL, SH2B1, MEF2C, RYR3, SGPP2, PEBP4, BEND7,
ZNF827, ZNF582, TGFB2, ACADVL, NECAB3, HILPDA, EPHA3, DCAF4L1, NMD3, CCR7, CFAP263, ADAMTS13, GTF2H2C_2, KIF17, NES, HSPG2, RBM20, ATF3, OLFML2B, SORCS2, INCA1, GRIP2, PYGO1, CCT6B, BCL6B,
POSTN, RTL1, HLA-DQB2, ZFP2, ZNF670, CCDC183, TMEM74B, ADAMTS7, METTL15, WNT11, HOXC5, GPR35, LSMEM1, ADAMTS12, COL5A2, LRRN1, PHF21B, IHH, CAPN3, MACROD2, KCNQ4, GPC3, LILRB5, CDH4, ROR1,
SEMA6A, ACTA1, EOLA2, MAMSTR, ERBB3, MYOM2, KCNE5, ZNF532, SYDE2, MYL11, MYL12B, CA3, DNAJC15, CLDND2, PHF2, C1QTNF6, ANO1, CEP126, FOXO4, TNNI2, IFT140, B4GALNT3, UBE2E3, HLA-DQA2, CACNA1G,
NPR2, NRK, MX1, EFNB1, SEMA5B, STAC, PCDHB5, CUL7, TRIM45, MRPL32, FIGN, PKD1, ZDHHC11B, CASQ2, ZNF585A, RHBDL3, OGN, CCER2, RIMKLB, LRRC39, HLA-DRB4, FREM1, SIGLEC10, LTBP3, JCHAIN,
SULT1C3, ZNF880, ACTC1, PACS2, CNOT8, KLHL41, LILRB1, FITM1, MAGEL2, TEAD3, KCNT2, FILIP1, C1QTNF3, ZNF852, PCDHB11, MEOX2, FDX1, PHKG1, ANKRD35, PCDH12, ZNF606, RPS17, PAPSS2, GPC2, USP18,
USP35, TMEM38A, MMP23B, TNMD, FAM222A, GPC4, KLHL3, NPHP4, ANKS3, BTBD8, KCNN4, OBSL1, TIE1, PLEK, COLQ, TEAD2, CACHD1, CFAP91, SMTNL1, ATG10, PLA1A, CD34, SERAC1, ZNF334, EGFLAM,
ADPRHL1, GTF2H2, FZD10, FBXO24, HLA-DRB1, CASKIN2, RGS1, GLI3, CASP9, SYPL2, ZSWIM5, HOXC4, MTHFR, TSPAN11, TNNT3, HESX1, GRB10, ODAD3, TNFSF4, POPDC1, COL4A1, HLA-DRB3, TTYH2, IKZF4, ARMH1,
MSI1, PCDHB15, MEGF8, DOCK6, NRIP2, PRKG1, CASZ1, MSANTD2, MSS51, FGD5, FAM13C, DNAH14, MYO7A, MINDY4, USHBP1, SH3BGR, PLEKHM3, FGFR4, HFM1, DHCR24, DUSP22, LILRB2, GPR20, ADAMTS19, PLPP7,
PTPN21, GALNT4, MAGI1, COL2A1, TMEM52, RBM24, GTF2H2C, DCAF12L1, ZNF76, INKA2, CHRNB1, COL27A1, ZNF423, CHODL, MTERF3, C1QTNF2, SIGLEC16, MTMR11, LILRA4, DPY19L2, DPY19L2P2, CPA3, PABPN1, MORN1, PRDM11,
MEOX1, ZNF382, RPGRIP1L, GSTM1, RIPK2, CECR2, ZNF786, OARD1, SEMA3C, ZDHHC11, MPZ, DUSP10, IL17RD, ZNF608, TOX3, SRGAP3, WDR31, ADPRM, SCT, CFAP43, CFAP70, SCMH1, CAPN6

Set: PMC6961210-mmc4.xlsx-Ovary UP-Ensembl Gene ID
Study: PMC6961210
